Organism: Mus musculus
Source: Alliance of Genome Resources disease annotations
Evidence codes: IEA electronic annotation

Associated genes (4):
- Gm5414 (predicted gene 5414): implicated via orthology, IEA based on KRT6C (Hsa)
- Gm5478 (predicted pseudogene 5478): implicated via orthology, IEA based on KRT6C (Hsa)
- Krt6a (keratin 6A): implicated via orthology, IEA based on KRT6C (Hsa)
- Krt6b (keratin 6B): implicated via orthology, IEA based on KRT6C (Hsa)

Disease: focal or diffuse nonepidermolytic palmoplantar keratoderma
A nonepidermolytic palmoplantar keratoderma characterized by focal or diffuse palmoplantar keratodermas with minor or absent nail changes that has material basis in heterozygous mutation in the KRT6C gene on chromosome 12q13.13.
Identifier: DOID:0111710
Synonyms: autosomal dominant focal non-epidermolytic palmoplantar keratoderma with plantar blistering; PPKNEFD
Parent terms: is a nonepidermolytic palmoplantar keratoderma; is a autosomal dominant disease
